Phenotype: eye photoreceptor cell
Species: Drosophila melanogaster
Database: FlyBase phenotype annotations (phenotypic class, or the anatomical structure affected)
Description: Photoreceptor cell that forms the core of each ommatidium in the adult eye. Eight of these photoreceptors are arranged in each ommatidial core, bundled like the staves of a barrel. Each has a photosensitive rhabdomere that projects into the barrel cavity and adjacent supporting membrane, the stalk (Wolff and Ready, 1993). Each extends an axon into the optic lobe. Activation of the photoreceptor by light results in depolarization and in histamine release at the synapses of these axons (Sarthy, 1991).
Identifier: FBbt:00006009
Synonyms: lamina receptor cell; retinula cell
Parent terms: is a sensory organ cell; is a rhabdomeric photoreceptor cell; is a adult histaminergic neuron; is a adult sensory neuron; is a adult PNS neuron; part of ommatidium
Child terms with annotated genes: dorsal margin photoreceptor cell (5); eye photoreceptor cell stalk (12); outer photoreceptor cell (133); inner photoreceptor cell (159); rhabdomere of eye photoreceptor cell (78)

Genes whose perturbation gives this phenotype (287):
- 14-3-3epsilon: 14-3-3ε<S-696> PMID:9159394
- 14-3-3zeta: 14-3-3ζ<07103> (somatic clone) PMID:9159395
- Abl (Abl tyrosine kinase): Abl<4> PMID:1295746; Abl<2> (P-stage, somatic clone - tissue specific) PMID:38533736
- Ace: Ace<j21> (somatic clone, third instar larval stage L2) PMID:15469930; Ace<j50> (somatic clone, third instar larval stage L2) PMID:15469930
- Acn: Acn<27> (somatic clone) PMID:20504956
- alc: alc<Ad2> (adult stage, somatic clone) PMID:18562613; alc<Δ12.125> (adult stage, somatic clone) PMID:18562613
- aln: aln<1> (adult stage, light conditional) PMID:37217484; aln<2> (adult stage, light conditional) PMID:37217484
- amos: amos<Roi-1> PMID:11861566; amos<Roi-1> (somatic clone) PMID:11861566; amos<Roi-1> (increased number) PMID:11861566
- aop: aop<SY5> (ectopic) PMID:30412049; aop<SY3> (ectopic) PMID:30412049; aop<SY4> (ectopic) PMID:30412049; 8 more
- aos: aos<A254Δ15> PMID:7893601; aos<hs.PF> (heat sensitive) PMID:7925030; aos<hs.PF> (heat sensitive) PMID:7893601; 12 more
- AP-2sigma (Adaptor Protein complex 2, sigma subunit): AP-2σ<ang-7> (somatic clone) PMID:26920756
- Apc: Apc<Q8> PMID:21399610; Apc<Q8>; Apc<Q8> PMID:18202290; 1 more
- arm: arm<3> (somatic clone, third instar larval stage) PMID:15897260; arm<act.hs.2sev> (somatic clone) PMID:9502723
- Arp2: Arp2<casa> (somatic clone - Minute background) PMID:22095083
- Arr1: Arr1<2> PMID:16213818; Arr1<1> PMID:16213818
- Arr2: Arr2<5> PMID:17110341; Arr2<3> PMID:18184565; Arr2<5> PMID:19074021; 1 more
- Atg18a (Autophagy-related 18a): Atg18a<KG03090> (P-stage) PMID:32165611; Atg18a<KG03090> (adult stage, somatic clone - tissue specific) PMID:32165611
- Atg6: Atg6<1> (P-stage, somatic clone - tissue specific) PMID:32165611; Atg6<1> (adult stage, somatic clone - tissue specific) PMID:32165611
- Atg7 (Autophagy-related 7): Atg7<d4> (P-stage) PMID:32165611; Atg7<d4> (adult stage) PMID:32165611
- Atg8a: Atg8a<3-31> (adult stage) PMID:38701988; Atg8a<3-1> (adult stage) PMID:38701988
- ato: ato<ato> PMID:26824657; ato<SA-KI> PMID:26824657
- B-H1: B-H1<hs.PK> PMID:7901124
- baz: baz<4> (somatic clone, cell non-autonomous) PMID:14569003; baz<4> (somatic clone) PMID:14569003
- bdg: bdg<GMREP> PMID:17890365; bdg<164> PMID:17890365; bdg<90> (somatic clone) PMID:17890365
- bib: bib<1> (somatic clone, increased number) PMID:11267869
- Blimp-1: Blimp-1<12> (adult stage, somatic clone - tissue specific) PMID:35297965; Blimp-1<17> (adult stage, somatic clone - tissue specific) PMID:35297965
- CadN: CadN<unspecified> (somatic clone, cell autonomous) PMID:15735641; CadN<Δ14> PMID:16864799
- Calx: Calx<A> PMID:15694324
- Camta: Camta<tes-2> PMID:17110341; Camta<tes-1> PMID:17110341
- caps: caps<65.2> PMID:16423695
- CarT: CarT<43> (adult stage) PMID:37217484
- CDase: CDase<1> PMID:18184565
- Cdc42: Cdc42<4> (somatic clone) PMID:22007130
- Cds: Cds<1> PMID:16476663; Cds<1> PMID:19349583
- Cerk: Cerk<1> PMID:19892737; Cerk<1>
- CG16935: Mecr<LL04663> (adult stage, decreased number, somatic clone - tissue specific) PMID:37653044
- ChAT: ChAT<ts2> (somatic clone, third instar larval stage L2, heat sensitive) PMID:15469930; ChAT<ts2> (somatic clone, conditional ts) PMID:15469930
- chn (charlatan): chn<k04218> (somatic clone) PMID:26659849; chn<1> (somatic clone) PMID:16763555
- Cib2: Cib2<GD15199> (conditional) PMID:23023331
- cnk: cnk<sag13L> (somatic clone) PMID:9927462; cnk<sag13L> (somatic clone) PMID:10906455; cnk<sag32-3> (somatic clone) PMID:10906455; 3 more
- cno: cno<mis1> PMID:9226438; cno<mis10> (somatic clone) PMID:7698650
- cob: cob<NM2> PMID:1634999
- cpb: cpb<unspecified> (somatic clone) PMID:16143599; cpb<M143> (somatic clone) PMID:15329347
- crb: crb<11A22> PMID:18177979; crb<11A22> (somatic clone) PMID:21215264; crb<11A22> (somatic clone) PMID:20110329; 1 more
- CrebA: CrebA<unspecified> (somatic clone) PMID:15998717
- csw: csw<G547E.hs.2sev> PMID:9582352; csw<CS.hs.2sev> PMID:11782402; csw<CS.hs.2sev> PMID:9582352; 2 more
- cutlet (cutlet): cutlet<rJ865a> PMID:11161570; cutlet<J1> PMID:11161570
- CycE (Cyclin E): CycE<I.hs.2sev> (ectopic) PMID:10790398; CycE<I.hs.2sev> PMID:10790398; CycE<hs.PR> PMID:7588070; 1 more
- da (daughterless): da<5> PMID:8873754; da<10> (somatic clone) PMID:8873754
- Dark: Dark<k11502> PMID:10619023
- DCTN1-p150: DCTN1-p150<Gl-1> PMID:15329347; DCTN1-p150<Gl-1> PMID:9108366
- DCTN2-p50: DCTN2-p50<k16109> (somatic clone) PMID:26659849
- Debcl: Debcl<GMR.PI> PMID:10639136
- Delta: Delta<RF> (heat sensitive) PMID:7619731; Delta<6B> (heat sensitive) PMID:7619731; Delta<6B> (somatic clone, heat sensitive) PMID:6443124; 4 more
- Dg: Dg<323> (somatic clone, third instar larval stage) PMID:17215867; Dg<323> (somatic clone) PMID:17215867
- didum: didum<Q1052st> (somatic clone) PMID:17517962
- disco (disconnected): disco<1> PMID:15075368
- disf: disf<GM5> (increased number) PMID:1634999; disf<GM5> PMID:1634999
- Dlip3: Dlip3<1> (cell non-autonomous, somatic clone, increased number) PMID:18761008; Dlip3<H50P> (increased number) PMID:18761008; Dlip3<1J2> (increased number) PMID:18761008; 4 more
- dock: dock<04723> PMID:10595512
- dor: dor<8> (somatic clone) PMID:10549280
- dos (daughter of sevenless): dos<R31> (somatic clone) PMID:10640704; dos<Y854F.hs.2sev> PMID:10601017; dos<Y801F.hs.2sev.cHa> PMID:10601017; 2 more
- Dronc: Dronc<GMR.PH> PMID:10825159
- Dscam2: Dscam2<null-1> PMID:25175881; Dscam2<founder> PMID:25175881
- dsh: dsh<4> PMID:16369482; dsh<sev.PU> PMID:23797875; dsh<3> (somatic clone) PMID:12015117
- Dsor1: Dsor1<XS520> PMID:10394362
- dup: dup<k03308> (somatic clone) PMID:26659849
- dve: dve<BG02382> (somatic clone) PMID:26659849
- E(smoDN)G: E(smoDN)G<unspecified> (somatic clone) PMID:15744048
- E2f1: E2f1<07172> PMID:8670871
- ebi: ebi<E4> (somatic clone) PMID:10215623
- ed: ed<4.12> PMID:12835388
- eff: eff<s81> (somatic clone) PMID:9475739
- Egfr: Egfr<E3> PMID:14536058; Egfr<E3> PMID:9136016
- egr (eiger): egr<1> (decreased number) PMID:32715522
- EndoA: EndoA<EP927> (somatic clone) PMID:14627659
- EndoB: EndoB<4> (adult stage, decreased number) PMID:34933093
- ES1-1: ES1-1<e401> (somatic clone) PMID:9475739; ES1-1<unspecified> (somatic clone) PMID:9475739
- Esyt2: Esyt2<KO> PMID:32716137
- faf (fat facets): faf<FO8> PMID:9356481; faf<BX4> (ectopic, somatic clone) PMID:15469967; faf<FO8> (ectopic, somatic clone) PMID:15469967; 3 more
- Fas2: Fas2<EB112> (somatic clone) PMID:19141676; Fas2<EB112> (somatic clone, third instar larval stage) PMID:19141676
- Fatp1: Fatp1<k10307> (somatic clone) PMID:21215264; Fatp1<k10307> (adult stage, cell autonomous, somatic clone, conditional) PMID:22844251
- fh (frataxin): fh<1> (adult stage, somatic clone) PMID:27343351
- Fic: Fic<k11101> (somatic clone) PMID:21215264
- frc: frc<R29> PMID:16174741; frc<RY34> (somatic clone) PMID:16174741
- ft (fat): ft<8> (cell autonomous, progressive, somatic clone) PMID:21278706
- fw: fw<sev.Tag:HA> PMID:23973164; fw<U2> PMID:9006078; fw<42> PMID:23973164
- fz (frizzled): fz<25> (somatic clone) PMID:12015117; fz<37> PMID:7555730
- fz2: fz2<C1> PMID:16369482
- Galphaq: Gαq<1> PMID:16735439; Gαq<961> PMID:22389492
- Gcn5: Gcn5<E333st> PMID:18188155
- gek: gek<NP5192> PMID:22007130; gek<NP5192> (somatic clone) PMID:22007130; gek<omb1080> (third instar larval stage) PMID:22007130; 2 more
- gl (glass): gl<3> (P-stage) PMID:27105580; gl<3> (third instar larval stage) PMID:27105580; gl<60j> PMID:12417651; 7 more
- Gos28: Gos28<1> PMID:25261468
- Gp150: Gp150<3> (somatic clone) PMID:12756167
- grh: grh<IM> (somatic clone) PMID:14706698
- grnd: grnd<MI05292> (decreased number) PMID:32715522
- Gug: Gug<35> (somatic clone) PMID:12506006; Gug<unspecified> (somatic clone) PMID:11792320
- hep: hep<r75> PMID:16369482
- Hipk: Hipk<4> (somatic clone) PMID:19013449; Hipk<3> PMID:19013449
- hop: hop<2> (somatic clone) PMID:10479459; hop<25> PMID:10479459; hop<29> (somatic clone) PMID:10479459
- hpo: hpo<BF33> (progressive, somatic clone) PMID:21278706
- Hrb27C: Hrb27C<J6> (somatic clone, third instar larval stage) PMID:30257938
- hth (homothorax): hth<B2> (somatic clone) PMID:10940621
- huc29DE: huc29DE<4> (somatic clone, drug conditional) PMID:17426757; huc29DE<2> (somatic clone, drug conditional) PMID:17426757; huc29DE<3> (somatic clone, drug conditional) PMID:17426757; 1 more
- ifc: ifc<KG00418> (somatic clone) PMID:26659849; ifc<KO> (adult stage, progressive, somatic clone, conditional) PMID:28507162
- inaD: inaD<T2> PMID:17923089; inaD<T1> PMID:16735439
- iPLA2-VIA: iPLA2-VIA<Δ174> (progressive) PMID:29909971
- ire: ire<UB6> PMID:1634999
- Iswi: Iswi<2> (somatic clone) PMID:20194965
- Itpr: Itpr<90B.0> (somatic clone) PMID:10833300
- Jra: Jra<Asp.hs.sev> (ectopic) PMID:8521492; Jra<bZIP.hs.sev.Tag:HA> PMID:7923366; Jra<Ala.hs.sev> PMID:9224723; 1 more
- kay: kay<P54> (somatic clone) PMID:18291359; kay<EY01644> (somatic clone) PMID:18291359
- kdn (knockdown): Cs1<16A> (adult stage, somatic clone, conditional) PMID:26176594; Cs1<16A> (adult stage, somatic clone) PMID:26176594
- Khc: Khc<20> (somatic clone) PMID:10749933; Khc<27> (somatic clone) PMID:10749933
- kis: kis<LM27> (somatic clone, third instar larval stage) PMID:20716578
- klar: klar<marb-CD4> PMID:18820482; klar<glrs.Tag:MYC> PMID:10556085
- ksr (kinase suppressor of ras): ksr<S-548> PMID:9383057
- ksr::tor: ksr::tor<ΔNksr.hs.sev> PMID:11063697; ksr::tor<ΔNksr.hs.sev> PMID:8946910; ksr::tor<ΔNksr.hs.sev> PMID:11063696
- kuz: kuz<DN.ro.hs> PMID:9244301
- LanA: LanA<81L> PMID:8787736; LanA<160> PMID:8223265; LanA<216> PMID:8223265; 6 more
- lilli: lilli<XS575> (somatic clone) PMID:11171404; lilli<15D1> (somatic clone) PMID:11171403; lilli<4U5> (somatic clone) PMID:11171403
- Liprin-alpha: Liprin-α<E> (somatic clone) PMID:16864799; Liprin-α<1> (somatic clone) PMID:16864799; Liprin-α<F> (somatic clone) PMID:16864799; 1 more
- Lis-1: Lis-1<k13209> (somatic clone) PMID:26659849
- Lnk: Lnk<4Q3> (somatic clone) PMID:19680438
- lqf: lqf<FDD9> (cell non-autonomous, ectopic, somatic clone) PMID:10725248; lqf<FDD9> (ectopic) PMID:15469967; lqf<FDD9> PMID:21350007; 1 more
- Lrpprc2: Lrpprc2<E> (adult stage, progressive, somatic clone, conditional) PMID:26176594; Lrpprc2<A> (adult stage, progressive, somatic clone, conditional) PMID:26176594
- lz: lz<K> PMID:8675007; lz<L> PMID:8923295; lz<r1> (cell non-autonomous, somatic clone) PMID:8675007
- M80-39 (M80-39): M80-39<M80-39> (somatic clone) PMID:11222137
- M80-A32: M80-A32<M80-A32> (somatic clone) PMID:11222137
- M80-A33: M80-A33<M80-A33> (somatic clone) PMID:11222137
- mam: mam<2> (somatic clone) PMID:6443124
- Marf: Marf<B> (somatic clone) PMID:25313867
- mask: mask<10.22> (somatic clone) PMID:11782402
- mbl: mbl<2563> PMID:9334280; mbl<E27> PMID:9334280; mbl<E2> PMID:9334280
- mbt: mbt<P1> PMID:9811608; mbt<P2> PMID:9811608
- MetRS-m: MetRS-m<c00449> (somatic clone, conditional) PMID:22448145
- Mi-2: Mi-2<unspecified> (somatic clone) PMID:15965261
- Miga: Miga<XKYF025> (adult stage, progressive, somatic clone) PMID:26711011
- mir-210: mir-210<Δ130> (adult stage, decreased number) PMID:32913227; mir-210<Δ> PMID:30670478; mir-210<Δ> (adult stage) PMID:39394614
- Mkp3: Mkp3<hs.sev> PMID:12810595; Mkp3<P1> (adult stage, increased number, somatic clone) PMID:14701731
- mmy: mmy<J1201> (somatic clone) PMID:16793242
- mop: mop<T612> (somatic clone) PMID:18434417; mop<T482> (somatic clone) PMID:18434417
- msn: msn<102> (somatic clone) PMID:10595512; msn<102> (somatic clone) PMID:10469646; msn<03349> PMID:10595512; 4 more
- mTor (mechanistic Target of rapamycin): mTor<ΔP> (adult stage, somatic clone) PMID:26812014
- Mtpbeta: Mtpβ<k09828> (cell autonomous, somatic clone) PMID:21215264
- Myb: Myb<ΔC.GMR> PMID:11847115
- myo: myo<Δ1> (larval stage) PMID:38913612; myo<CR2> (larval stage) PMID:38913612
- Myt1: Myt1<GMR.PP> PMID:12072468; Myt1<GMR.PP> (increased number) PMID:12072468
- N: N<int.hs> (conditional ts) PMID:15113404; N<l1N-ts1> (somatic clone) PMID:6443124; N<264-39> (somatic clone) PMID:6443124; 4 more
- Nct: Nct<ST3> (somatic clone, wandering third instar larval stage) PMID:16145661; Nct<ST2> (somatic clone, wandering third instar larval stage) PMID:16145661; Nct<ST1> (somatic clone, wandering third instar larval stage) PMID:16145661; 3 more
- nej: nej<TC41> (somatic clone) PMID:15514061
- neur: neur<1> (somatic clone) PMID:15113404; neur<11> (somatic clone) PMID:6443124; neur<A101> (somatic clone) PMID:10970873; 1 more
- Nf1: Nf1<P2> PMID:9115203; Nf1<P1> PMID:9115203
- ninaC: ninaC<5> PMID:16735439; ninaC<5> PMID:10321249
- ninaE: ninaE<D1> (adult stage) PMID:20865169; ninaE<P37H> (adult stage, progressive) PMID:20865169; ninaE<+t2.747> (adult stage, progressive) PMID:20865169; 2 more
- norpA: norpA<P12> (conditional) PMID:23228091; norpA<P24> PMID:16735439; norpA<EE5> PMID:15883198; 3 more
- not: not<1> (somatic clone) PMID:11182084
- Nrt: Nrt<M100> (somatic clone) PMID:9671493
- nsl1 (non-specific lethal 1): nsl1<j2E5> (somatic clone) PMID:21215264
- Opa1: Opa1<s3475> (adult stage, somatic clone - tissue specific) PMID:39177028
- otk (off-track): otk<3> (somatic clone) PMID:15456725
- pcs: pcs<NP2623> (pupal stage) PMID:31296556; pcs<GS7166> (pupal stage) PMID:31296556; pcs<Δ1> (pupal stage) PMID:31296556
- Pcyt1: Pcyt1<16919> PMID:14536058
- Pdha (Pyruvate dehydrogenase E1 alpha subunit): Pdha1<21A> (adult stage, somatic clone, conditional) PMID:26176594; Pdha1<21A> (adult stage, somatic clone) PMID:26176594
- PDZ-GEF: PDZ-GEF<k13720> PMID:12370312; PDZ-GEF<3> PMID:16573734; PDZ-GEF<3> (somatic clone) PMID:16573734; 1 more
- peb: peb<unspecified> (somatic clone) PMID:11959832; peb<hnt-1> (somatic clone) PMID:11959832
- Pect: Pect<omb362> (adult stage, progressive, somatic clone) PMID:30737130; Pect<38K> (adult stage, progressive, somatic clone) PMID:30737130; Pect<LL06325> (adult stage, progressive, somatic clone) PMID:30737130; 1 more
- pie: pie<EB3> PMID:14704172
- PIG-V: PIG-V<A276V> PMID:22575127
- PIP5K59B: PIP5K59B<18> (somatic clone) PMID:25633995
- Pis: Pis<1> (somatic clone) PMID:17151285
- pk: pk<pk-sple-13> (somatic clone) PMID:12015117
- Pka-C1: Pka-C1<E95> PMID:7671809
- Pld: Pld<3.1> (progressive) PMID:30369483
- PlexA: PlexA<ΔSema> (P-stage) PMID:38738602
- pnt (pointed): pnt<p2p3> (decreased number, larval stage, somatic clone - tissue specific) PMID:33253156; pnt<1277> PMID:8892230; pnt<Δ88> PMID:8892230; 2 more
- porin: porin<k05123> (somatic clone) PMID:26659849
- Pp1-87B: Pp1-87B<87Bg-3> (somatic clone) PMID:21399659
- ptc: ptc<S2> (ectopic, somatic clone) PMID:16459296; ptc<S2> (cell non-autonomous, ectopic, somatic clone) PMID:16459296
- Pten (Phosphatase and tensin homolog): Pten<1> (somatic clone) PMID:16431366; Pten<dj189> (somatic clone) PMID:10790335
- PTP-ER: PTP-ER<XE-2776> PMID:10394362; PTP-ER<XE-3022> PMID:10394362; PTP-ER<hs.sev> PMID:10394362; 2 more
- pygo (pygopus): pygo<10> (P-stage, ectopic, somatic clone) PMID:15128670
- Rab11: Rab11<EP3017> (somatic clone) PMID:16172984; Rab11<mo> PMID:16172984; Rab11<mo> PMID:19473727
- Rab32: Rab32<ltd-1> PMID:15289618
- Rab5: Rab5<2> (somatic clone) PMID:20540751
- Rab6: Rab6<EP2397> (somatic clone) PMID:26659849
- Raf: Raf<12> PMID:8670899; Raf<12> PMID:20551433; Raf<12> PMID:8643523; 4 more
- Rala: Rala<EE1> PMID:21350007
- Rap1 (Rap1 GTPase): Rap1<E8> PMID:9332974; Rap1<E8> PMID:9356481; Rap1<R-1> PMID:9356481; 3 more
- Ras85D: Ras85D<G12V.sev> (adult stage, increased number) PMID:20386724; Ras85D<N17.sev> PMID:10747059; Ras85D<2F4> PMID:12932331; 2 more
- RasGAP1: RasGAP1<rI533> PMID:1505027
- Rbf: Rbf<Δ14> (pupal stage, somatic clone) PMID:22193959
- Rcc1 (Regulator of chromosome condensation 1): Rcc1<FF32> PMID:15136144
- rdgA: rdgA<1> (progressive) PMID:26659849; rdgA<unspecified> PMID:17132048; rdgA<3>; 1 more
- rdgB: rdgB<ota1> PMID:9927463; rdgB<9> PMID:25633995; rdgB<9> PMID:16476663
- rdgD: rdgD<DM5> PMID:1634999
- rg: rg<γ6> PMID:12072466
- rh: rh<1> PMID:1634999
- Rh3: Rh3<F133E.ninaE> PMID:14645481; Rh3<K110E.ninaE> PMID:14645481; Rh3<K110N.ninaE> PMID:14645481
- Rh5: Rh5<N104K.ninaE> PMID:14645481
- rho: rho<PΔ5> (somatic clone) PMID:12874129
- rho-7: rho-7<pΔ1> PMID:16713954
- Rho1: Rho1<72M1> (somatic clone) PMID:9153394; Rho1<72M1> (somatic clone) PMID:12015117; Rho1<V14.sev> (somatic clone) PMID:12015117
- rin: rin<2> PMID:10725247; rin<1> PMID:10725247
- Rip11: Rip11<KG02485> PMID:17517962
- rl: rl<Sem> (ectopic) PMID:9224723; rl<1> (adult stage) PMID:20386724; rl<Su23> PMID:10511556; 1 more
- Rme-8: Rme-8<A9> (somatic clone) PMID:15051737
- rn: rn<roe-SC1> PMID:8846898
- ro: ro<x63> PMID:1672657; ro<hs.PI> PMID:1974228; ro<1> PMID:1974051; 1 more
- robo3: robo3<3> (somatic clone) PMID:21490297
- roh: roh<EY04039> (somatic clone) PMID:26659849
- Rok: Rok<2> (somatic clone, increased number) PMID:11301004; Rok<2> (somatic clone) PMID:11301004
- rpr: rpr<GMR.PW> PMID:16606691
- ru: ru<PLLb> PMID:15469842
- S: S<1> PMID:7924981; S<218> PMID:12874129; S<hs.7> PMID:7924981; 2 more
- S6kII: S6kII<D1> PMID:16763554
- sano: sano<KO3> (somatic clone) PMID:19956736
- sav: sav<3> (somatic clone) PMID:12202036; sav<3> (progressive, somatic clone) PMID:21278706
- sca (scabrous): sca<BP2> PMID:7925001; sca<OB7> PMID:1634999; sca<BP2> PMID:7734391; 1 more
- Scox: Scox<EY05333> (somatic clone) PMID:26659849
- scrib: scrib<5> (somatic clone) PMID:19563796
- scrt: scrt<jo11> PMID:7557390
- scu: scu<3127> (somatic clone) PMID:9585418
- SdhA: SdhA<unspecified> (somatic clone) PMID:18599508; SdhA<1110> (somatic clone) PMID:18599508
- sds22: sds22<Δ2.8> (somatic clone) PMID:21399659
- Sec5: Sec5<ts1> (somatic clone, heat sensitive) PMID:20630948
- Sema1a: Sema1a<k13702> (somatic clone, cell autonomous) PMID:16611816; Sema1a<k13702> PMID:16611816; Sema1a<k13702> (third instar larval stage) PMID:20826677
- Ser: Ser<S.GMR.Tag:MYC> PMID:9310338
- sev: sev<S11.Tag:MYC> PMID:2004416; sev<S11.Tag:MYC> PMID:9224723; sev<S11.Tag:MYC> (increased number) PMID:16763554; 2 more
- Shawn: Shawn<2> (somatic clone) PMID:26865615; Shawn<1> (somatic clone) PMID:26865615
- Shc: Shc<BG> (maternal effect) PMID:10882065
- shi: shi<1> PMID:19349583; shi<K44A.ro> (ectopic) PMID:15469967
- sicily (severe impairment of CI with lengthened youth): sicily<7E> (adult stage, somatic clone, conditional) PMID:26176594; sicily<7E> (adult stage, somatic clone) PMID:26176594; sicily<E> (progressive, somatic clone) PMID:23509070; 1 more
- sina: sina<2> PMID:2146028; sina<3> PMID:2146028; sina<GMR.PN> PMID:9475739
- sl: sl<CR01192-TG4.0> (adult stage, increased number) PMID:40862571; sl<3> PMID:9811587; sl<2> PMID:9811587; 1 more
- sli: sli<k04807b> PMID:21490297; sli<k04807b> (P-stage) PMID:31606342
- Smox: Smox<F4> (larval stage) PMID:38913612
- sno: sno<71e3> (heat sensitive) PMID:8287794
- so (sine oculis): so<1> PMID:17360775
- spas: spas<5.75> (somatic clone) PMID:20209135
- spen: spen<XFM911> (somatic clone) PMID:16547102; spen<16T1> PMID:8770593; spen<14O1> PMID:8770593; 1 more
- spi: spi<s.sev> (ectopic) PMID:8929534; spi<SC1> (somatic clone) PMID:16459296; spi<SCP1> PMID:12874129
- spin: spin<N> (supernumerary, somatic clone) PMID:15998804; spin<E14.1> (supernumerary, somatic clone) PMID:15998804; spin<11F5> (supernumerary, somatic clone) PMID:15998804
- sra: sra<1> PMID:16222229
- Src64B: Src64B<Δ540.hs.2sev> (heat sensitive) PMID:8378088; Src64B<hs.2sev> (heat sensitive) PMID:8378088
- stan: stan<unspecified> (cell non-autonomous) PMID:18400160; stan<E59> (somatic clone) PMID:12015972
- stg: stg<Dr-FA30> PMID:10452846; stg<AR2> PMID:10452846; stg<RXT13> PMID:10452846; 2 more
- stops: stops<1> PMID:18184564
- sty: sty<S88> PMID:10089881; sty<S73> (somatic clone) PMID:10089881
- Su(H): Su(H)<EnR.hs.2sev> (increased number) PMID:11463374; Su(H)<EnR.hs.2sev> (somatic clone, increased number) PMID:11463374
- Su(Tpl): Su(Tpl)<unspecified> (somatic clone) PMID:9475739
- sv: sv<spa-A> PMID:9284046; sv<spa-pol> PMID:9284046; sv<spa-1> PMID:9284046; 1 more
- svp: svp<2.sev> PMID:9334280; svp<hs.ro2> PMID:7789267; svp<hs.ro1> PMID:7789267; 2 more
- sws: sws<1> (progressive) PMID:25574898
- Syx1A: Syx1A<L371> (somatic clone) PMID:10430588
- Tace: Tace<1> (decreased number) PMID:32715522
- Taf1: Taf1<XS-2232> PMID:10655500; Taf1<EP421> PMID:10655500
- Ten-m: Ten-m<628> (somatic clone) PMID:17685476
- tkv: tkv<8> (somatic clone) PMID:8903352
- Tom: Tom<99> (somatic clone) PMID:10662650
- Tps1: Tps1<k08903> (somatic clone) PMID:26659849
- Traf4: Traf4<ex1> PMID:14585960
- trio: trio<unspecified> (somatic clone) PMID:10847683
- trp: trp<9> PMID:16735439; trp<9> (somatic clone) PMID:26659849; trp<P365> PMID:17132048; 1 more
- trpl (transient receptor potential-like): trpl<ninaE.EGFP> PMID:16735439
- Trpml: Trpml<1> PMID:19041749
- Tsc1: Tsc1<Q87X> (somatic clone) PMID:11348591; Tsc1<29> (cell autonomous, somatic clone) PMID:11390358; Tsc1<Q87X> (somatic clone, increased number) PMID:11348591
- TSG101: TSG101<2> (somatic clone) PMID:16256744; TSG101<2> (cell non-autonomous, somatic clone) PMID:16256744
- ttk: ttk<88.hs.sev.Tag:MYC> PMID:9267026; ttk<1e11> (somatic clone) PMID:10224262; ttk<rM730> (somatic clone) PMID:10224262; 3 more
- Ubqn: Ubqn<1> (adult stage, progressive, somatic clone) PMID:30804504
- Unc-115a (Uncoordinated 115a): Unc-115a<KG03651> PMID:17505850
- und: und<P> PMID:10354468; und<Δ19> PMID:10354468
- ValRS: ValRS<k14804> (somatic clone) PMID:26659849
- Vav: Vav<2> (pupal stage, increased number) PMID:25813543; Vav<3> (pupal stage, increased number) PMID:25813543
- veli (veli): veli<66> PMID:18177979
- Vha100-1: Vha100-1<1> (somatic clone) PMID:15907473
- Vha68-1: Vha68-1<1> (adult stage, somatic clone) PMID:29742016
- vid (visual system disorganizer): vid<1> PMID:9226435
- Vps28: Vps28<k16503> (somatic clone) PMID:15728719
- wb: wb<k05612> (somatic clone) PMID:10189378
- wcy: wcy<A> (adult stage, somatic clone) PMID:26812014; wcy<D> (adult stage, somatic clone) PMID:26812014; wcy<C> (adult stage, somatic clone) PMID:26812014; 2 more
- wg: wg<Gla-1> PMID:9986731; wg<hs.2sev> PMID:9986731
- Wnt4: Wnt4<P23> PMID:16369482
- wts (warts): wts<x1> (progressive, somatic clone) PMID:21278706
- YME1L: YME1L<del> (progressive) PMID:26160069
- yrt: yrt<75> (conditional) PMID:16950127

Further genes annotated to more specific terms (139):
Abi Actbeta alph ari-1 aux ave babo BEAF-32 ben bi bif boss br brn bun bur Cbl CG13392 CG2926 chp Cnx99A cpy CSN5 Culd dac
dgo diva drk ds dx E(sina)1 E(sina)3 E(sina)4 E(sina)46C E(sina)6 Echs1 eddy Egfr::tor egh emc EMC3 EMC5 EMC6 eql esc eya eys fj fra fzr
gogo Gycalpha99B hbs heca hh Hibch Hsp83 hts Kap-alpha3 kst ktub Lar limbo Liprin-beta loaf Med melt Met milt Moe msi msk NetB ninaA ninaG
oc ort p53 Parp1 phyl PIP82 pnut Pph13 prom pros psq Ptp69D Rab18 Rab19 Rab21 Rab23 Rab26 Rab27 Rab30 Rab4 Rab40 Raf::tor Ras64B rasp rdgB::Rnor\Pitpna
rdgC retn Rheb RhoGAP100F Rich rno rux sbb SCAR sdk sdt sens seq sev::tor shakB Slik smo Socs36E Sos ss Su(rdgB)116 Synd TfIIA-S ThrRS Tom40
ttm50 tutl unc-104 unk Usp5 Vang Vps4 vri wgn Wnk Wnt10 Xport-A Z0189 Z2528
